PTPRC
Homo sapiens, miEAA, miRTarBase mature

microRNAs (7):
hsa-miR-670-3p, hsa-miR-1238-3p, hsa-miR-4309, hsa-miR-4748, hsa-miR-4464, hsa-miR-3198, hsa-miR-4653-3p
